Organism: Mus musculus
Source: miEAA, miRTarBase mature

microRNAs (3):
- mmu-miR-124-3p
- mmu-miR-802-5p
- mmu-miR-425-5p

microRNA set: Zcchc18
